Organism: Danio rerio
Source: ZFIN single-gene phenotypes, by affected structure or process
Aspect: zebrafish anatomy

Genes whose perturbation gives this phenotype (3):
- arl6ip1 (ARL6 interacting reticulophagy regulator 1): (morphology) AB + MO2-arl6ip1 ZDB-PUB-090105-14; (morphology) AB + MO1-arl6ip1 ZDB-PUB-090105-14
- ihha (Indian hedgehog signaling molecule a): (decreased size) ihha<hu2131/hu2131>; sqet332Et ZDB-PUB-110921-30
- nfe2 (nuclear factor, erythroid 2): (epithelium morphology) WT + MO1-nfe2 ZDB-PUB-131216-1; (epithelial cell increased variability of size) WT + MO1-nfe2 ZDB-PUB-131216-1; (epithelial cell decreased amount) WT + MO1-nfe2 ZDB-PUB-131216-1; 5 more

Phenotype: pneumatic duct
A duct connecting the esophagus to the posterior chamber of the swim bladder.
Identifier: ZFA:0001430
Parent terms: is a duct
